Organism: Caenorhabditis elegans
Source: WormBase anatomy annotations

Genes expressed here (5):
- egl-18 (Putative transcription factor egl-18): WBPaper00004833
- elt-6 (Transcription factor elt-6): WBPaper00004833
- hlh-2 (Helix-loop-helix protein hlh-2): WBPaper00002826
- lag-2 (Protein lag-2): WBPaper00002635
- med-1 (GATA-type domain-containing protein): WBPaper00004636

Genes expressed here: WBPaper00040986 (25):
alr-1 B0310.2 C25D7.10 ceh-21 dhhc-10 dpl-1 dsl-1 egl-27 F16B12.6 glp-1 irx-1 lin-13 moe-3 myrf-2 nfyb-1 nhr-49 pbrm-1 pha-4 ref-2 sdz-38 sma-9 sup-37 swsn-7 T22C8.3 tbx-11

Structure: MSapap
embryonic cell
Identifier: WBbt:0006475
Parent terms: is a embryonic cell
